GO term: ribonuclease P activity
Species: Xenopus tropicalis
Database: Gene Ontology annotations
Description: Catalysis of the endonucleolytic cleavage of RNA, removing 5' extra nucleotides from tRNA precursor.
Identifier: GO:0004526
Synonyms: RNase P; tRNA 5' leader endonuclease activity
Parent terms: is a tRNA-specific ribonuclease activity; is a RNA endonuclease activity producing 5'-phosphomonoesters, hydrolytic mechanism
Aspect: molecular function
Evidence codes: IBA biological aspect of ancestor; IEA electronic annotation

Genes annotated directly (5):
- prorp (protein only RNase P catalytic subunit): enables, IEA; IBA
- rpp14 (ribonuclease P/MRP 14kDa subunit): enables, IEA
- rpp21 (ribonuclease P/MRP 21kDa subunit): enables, IEA
- rpp38 (ribonuclease P/MRP 38kDa subunit): contributes to, IBA
- rpp40 (ribonuclease P/MRP 40kDa subunit): enables, IEA | contributes to, IBA
